# cell cycle switching, mitotic to meiotic cell cycle

Organism: Macaca mulatta
Source: Gene Ontology annotations
Aspect: biological process
Evidence codes: IEA electronic annotation

The process in which a cell switches cell cycle mode from mitotic to meiotic division.

Genes annotated directly (1):
- RBM46 (RNA binding motif protein 46): involved in, IEA

Further genes annotated to more specific terms (2):
- MEIOC (meiosis specific with coiled-coil domain)
- YTHDC2 (YTH N6-methyladenosine RNA binding protein C2)

Identifier: GO:0051728
Synonyms: conversion to meiotic cell cycle; entry into meiotic cell cycle; initiation of meiotic cell cycle
Parent terms: is a negative regulation of mitotic cell cycle; is a positive regulation of meiotic cell cycle; is a cell cycle switching
Child terms with annotated genes: germline cell cycle switching, mitotic to meiotic cell cycle (2)
